# Papillon-Lefevre disease

Organism: Xenopus tropicalis
Source: Alliance of Genome Resources disease annotations
Evidence codes: IEA electronic annotation

An ectodermal dysplasia that is characterized by palmoplantar keratoderma associated with early-onset periodontitis and has material basis in homozygous or compound heterozygous mutation in the cathepsin C gene on chromosome 11q14.

Associated genes (1):
- ctsc (cathepsin C): implicated via orthology, IEA based on CTSC (Hsa)

Identifier: DOID:3389
Synonyms: Haim Monk Syndrome; keratosis palmoplantaris with periodontopathia; keratosis palmoplantar periodontopathies; keratosis palmoplantar periodontopathy; palmoplantar keratoderma with periodontitis; PALS
Parent terms: is a autosomal recessive disease; is a tooth disease; is a ectodermal dysplasia; is a periodontal disease; is a palmoplantar keratosis
